# PMC9225015-elife-72879-supp5.tsv--DUB ZUP1

Organism: Homo sapiens
Source: Enrichr library Rummagene transcription factors
Set type: gene sets mined from supplementary tables of open-access papers
Resource: https://rummagene.com/

Genes (49):
USP38, PSMD14, OTULIN, EIF3F, USP39, MINDY1, PAN2, USP41P, USP42, USP10, USP37, USP8, MINDY2, USP18, USP53, USP32, ATXN3, UCHL3, ZRANB1, OTUD6B, COPS6, TNFAIP3, USP14, OTUD5, PRPF8,
BAP1, USP47, COPS5, USP35, USP22, USP28, STAMBP, PSMD7, UCHL5, BRCC3, USP6, USP5, USP7, USP1, USP15, EIF3H, VCPIP1, USP36, USP51, USP19, CYLD, USPL1, OTUB1, USP9X

Study: PMC9225015
